Organism: Homo sapiens
Source: PathWhiz, Enrichment Map gene sets

Genes (7):
- ABCC2 (ATP binding cassette subfamily C member 2)
- CYP2B6 (cytochrome P450 family 2 subfamily B member 6)
- CYP2D6 (cytochrome P450 family 2 subfamily D member 6 (gene/pseudogene))
- CYP3A4 (cytochrome P450 family 3 subfamily A member 4)
- SLC22A1 (solute carrier family 22 member 1)
- UGT1A8 (UDP glucuronosyltransferase family 1 member A8)
- UGT2B7 (UDP glucuronosyltransferase family 2 member B7)

Pathway: Tramadol Metabolism Pathway
Identifier: PW000613
